GO term: L-serine biosynthetic process
Species: Danio rerio
Database: Gene Ontology annotations
Description: The chemical reactions and pathways resulting in the formation of L-serine.
Identifier: GO:0006564
Synonyms: L-serine anabolism; L-serine biosynthesis; L-serine formation; L-serine synthesis
Parent terms: is a L-serine metabolic process; is a serine family amino acid biosynthetic process; is a proteinogenic amino acid biosynthetic process
Aspect: biological process
Evidence codes: IEA electronic annotation

Genes annotated directly (1):
- phgdh (phosphoglycerate dehydrogenase): involved in, IEA
